Disease: NUT midline carcinoma
Species: Homo sapiens
Database: Rat Genome Database disease ontology annotations
Description: A carcinoma that is characterized by a BRD4-NUT translocation involving the rearrangement of the bromodomain-containing protein 4 (BRD4) and the gene encoding nuclear protein of the testis (NUT) at 15q14, BRD4-NUT t(15;19)(q14;q13.1) and arises from midline epithelial structures, most commonly the head, neck, and mediastinum.
Identifier: DOID:0060463
Synonyms: nuclear protein in testis midline carcinoma
Parent terms: is a carcinoma
Evidence codes: IAGP association of genotype and phenotype

Genes annotated directly (1):
- NSD3 (nuclear receptor binding SET domain protein 3): IAGP from ClinVar PMID:25741868
